# TG(20:4(5Z,8Z,11Z,14Z)/16:0/20:5(5Z,8Z,11Z,14Z,17Z))

Organism: Homo sapiens
Source: Harmonizome dataset HMDB Metabolites of Enzymes
Set type: metabolite
Association: protein-metabolite associations by manual literature curation
Measurement: association by literature curation

Genes (34):
- APOA5 (apolipoprotein A5)
- MGLL (monoglyceride lipase)
- APOA1 (apolipoprotein A1)
- LIPG (lipase G, endothelial type)
- CETP (cholesteryl ester transfer protein)
- LIPF (lipase F, gastric type)
- SLC27A1 (solute carrier family 27 member 1)
- CD36 (CD36 molecule (CD36 blood group))
- LIPE (lipase E, hormone sensitive type)
- LIPC (lipase C, hepatic type)
- MOGAT2 (monoacylglycerol O-acyltransferase 2)
- MTTP (microsomal triglyceride transfer protein)
- PNPLA4 (patatin like domain 4, phospholipase and triacylglycerol lipase)
- MOGAT1 (monoacylglycerol O-acyltransferase 1)
- CPT1B (carnitine palmitoyltransferase 1B)
- CPT2 (carnitine palmitoyltransferase 2)
- APOA4 (apolipoprotein A4)
- DGAT1 (diacylglycerol O-acyltransferase 1)
- CPT1A (carnitine palmitoyltransferase 1A)
- MOGAT3 (monoacylglycerol O-acyltransferase 3)
- LIPA (lipase A, lysosomal acid type)
- P4HB (prolyl 4-hydroxylase subunit beta)
- LPL (lipoprotein lipase)
- PNLIPRP1 (pancreatic lipase related protein 1)
- PLB1 (phospholipase B1)
- PNLIP (pancreatic lipase)
- DGAT2 (diacylglycerol O-acyltransferase 2)
- APOE (apolipoprotein E)
- CES1 (carboxylesterase 1)
- PNLIPRP2 (pancreatic lipase related protein 2 (gene/pseudogene))
- CEL (carboxyl ester lipase)
- APOC3 (apolipoprotein C3)
- PNPLA3 (patatin like domain 3, 1-acylglycerol-3-phosphate O-acyltransferase)
- APOB (apolipoprotein B)

Link: http://www.hmdb.ca/metabolites/HMDB54041
